Hemimegalencephaly
Homo sapiens, Human Phenotype Ontology gene annotations

Enlargement of all or parts of one cerebral hemisphere.

Identifier: HP:0007206
Parent terms: is a Megalencephaly

Genes with this phenotype in their diseases (15):
- AKT3 (AKT serine/threonine kinase 3): megalencephaly-polymicrogyria-polydactyly-hydrocephalus syndrome 2 (OMIM:615937, 20/20); Hemimegalencephaly (ORPHA:99802, frequent)
- DEPDC5 (DEP domain containing 5, GATOR1 subcomplex subunit): epilepsy, familial focal, with variable foci 1 (OMIM:604364); Familial focal epilepsy with variable foci (ORPHA:98820, very rare)
- HRAS (HRas proto-oncogene, GTPase): linear nevus sebaceous syndrome (OMIM:163200)
- IFNG (interferon gamma): tuberous sclerosis 2 (OMIM:613254)
- KRAS (KRas proto-oncogene, GTPase): linear nevus sebaceous syndrome (OMIM:163200)
- MTOR (mechanistic target of rapamycin kinase): macrocephaly-intellectual disability-neurodevelopmental disorder-small thorax syndrome (OMIM:616638); Hemimegalencephaly (ORPHA:99802, frequent); Focal Cortical Dysplasia of Taylor (OMIM:607341)
- NPRL2 (NPR2 like, GATOR1 complex subunit): Familial focal epilepsy with variable foci (ORPHA:98820, very rare)
- NPRL3 (NPR3 like, GATOR1 complex subunit): Familial focal epilepsy with variable foci (ORPHA:98820, very rare)
- NRAS (NRAS proto-oncogene, GTPase): linear nevus sebaceous syndrome (OMIM:163200)
- PIK3CA (phosphatidylinositol-4,5-bisphosphate 3-kinase catalytic subunit alpha): Congenital infiltrating lipomatosis of the face (ORPHA:583097, occasional); CLOVES syndrome (ORPHA:140944, occasional); Hemimegalencephaly (ORPHA:99802, frequent)
- PTEN (phosphatase and tensin homolog): Cowden syndrome 1 (OMIM:158350)
- SCN3A (sodium voltage-gated channel alpha subunit 3): Familial focal epilepsy with variable foci (ORPHA:98820, very rare)
- SMO (smoothened, frizzled class receptor): Curry-Jones syndrome (OMIM:601707, 3/10)
- TSC1 (TSC complex subunit 1): tuberous sclerosis 1 (OMIM:191100); Focal Cortical Dysplasia of Taylor (OMIM:607341)
- TSC2 (TSC complex subunit 2): tuberous sclerosis 2 (OMIM:613254); Focal Cortical Dysplasia of Taylor (OMIM:607341)
